PFOCR Pathway Figure Associations 2023
Organism: Homo sapiens
Source: Harmonizome

## PMC3213687__F2
Appearance frequencies of genes in the mTOR signaling pathway (Pathway Figure Optical Character Recognition, )
Genes: BRAF, MTOR, RHEB, RICTOR, TSC2

## PMC1487177__F7
AKT-1/PKB Signaling (Pathway Figure Optical Character Recognition, )
Genes: AKT1, AKT2, INSR, PDK1, PTEN

## PMC2788225__F8
ActRIIA and BMPRII Type II BMP Receptor Subunits Selectively Required for Smad4-Independent BMP7-Evoked Chemotaxis (Pathway Figure Optical Character Recognition, )
Genes: BMP6, BMP7, BMPR2

## PMC2212135__F6
Prolactin Receptor Signaling Is Essential for Perinatal Brown Adipocyte Function: A Role for Insulin-like Growth Factor-2 (Pathway Figure Optical Character Recognition, )
Genes: IGF1R, IGF2R, IRS1, IRS2, PRLR, UCP1

## PMC2830935__F9
Model of how the nuclear transport factor 2 and Ran may function in the import of the EcR-B1 in the 20E signal transduction pathway (Pathway Figure Optical Character Recognition, )
Genes: RAN, RCC1, USP1

## PMC3154715__F3
Working model of relaxin sustained-vasodilatory response (Pathway Figure Optical Character Recognition, )
Genes: MMP2, MMP9, PGF, RXFP1, TIMP2

## PMC2890032__F2
Differential vulnerability of neurons in Huntington's disease: The role of cell type-specific features (Pathway Figure Optical Character Recognition, )
Genes: BDNF, GPI, MSN, TH

## PMC3037521__F2
Selective elimination of messenger RNA underlies the mitosis-meiosis switch in fission yeast (Pathway Figure Optical Character Recognition, )
Genes: PER1, TF, TSC1, TSC2

## PMC1869626__F2
Pathway analysis was performed using PathwayStudio software by importing three of the 32-up-regulated genes in our list (Pathway Figure Optical Character Recognition, )
Genes: AHR, ASNS, SCD

## PMC2712453__F3
S-phase signaling pathways inferred with different heuristics (Pathway Figure Optical Character Recognition, )
Genes: CDC45, CDC6, FAR1

## PMC2755046__F1
Adiponectin-mediated regulation of inflammatory responses in different cell types (Pathway Figure Optical Character Recognition, )
Genes: CRP, TIMP1, VCAM1

## PMC2764635__F1
The EGF activated ERK pathway: This is a schematic of the EGF activated ERK pathway beginning at the level of EGF binding to EGFR and finishing at the level of ERK; see the text for more details on the features and functions of the pathway (Pathway Figure Optical Character Recognition, )
Genes: BRAF, CRK, EGF, EGFR, GRB2, RAF1

## PMC209288__F1
The biosynthetic pathway for the fibrillar collagens expressed in skin, identifying steps that are affected in different forms of EDS (Pathway Figure Optical Character Recognition, )
Genes: COL1A1, COL1A2, COL3A1

## PMC1820908__F8
Schematic diagram of Suc pathway in N2-fixing Anabaena filament cells (Pathway Figure Optical Character Recognition, )
Genes: FRY, CBLIF, RET

## PMC2198843__F1
Adhesion regulation of nucleocytoplasmic trafficking of signaling molecules (Pathway Figure Optical Character Recognition, )
Genes: APC, CASK, CAT, ELK1, ILK, LEF1

## PMC1475884__F2
TNF receptor (TNFR) pathway of signaling (Pathway Figure Optical Character Recognition, )
Genes: FADD, TRADD, TRAF1, TRAF2

## PMC3146054__F2
Regulation of microsomal triglyceride transfer protein (Pathway Figure Optical Character Recognition, )
Genes: INSR, MTTP, PDK1, PDK2

## PMC3089562__F7
Proposed model of how endocardial Jarid2 expression regulates myocardial development (Pathway Figure Optical Character Recognition, )
Genes: ERBB2, ERBB4, JARID2, NOTCH1

## PMC2147675__F1
Antimalarial therapy prevents Myc-induced lymphoma (Pathway Figure Optical Character Recognition, )
Genes: ATG12, BNIP3, GAPDH, MYC

## PMC3235896__F2
Transdifferentiation of bone-marrow-derived mesenchymal stem cells (MSCs) into the multiple skin component cells (Pathway Figure Optical Character Recognition, )
Genes: CCR7, HMGB1, PDGFRA

## PMC3244904__F4
Eukaryotic Phospholipid Synthesis and Editing.G3P produced by GPDH is converted to PA by sequential acylation reactions regulated by GPAT and LPAAT (Pathway Figure Optical Character Recognition, )
Genes: INS, PC, PGP, PSD

## PMC2750148__F2
NFKB signal transduction (Pathway Figure Optical Character Recognition, )
Genes: MYD88, TAB2, TRAF6, UBC

## PMC2994781__F1
Crystal Structure of the 6-Hydroxymethyl-7,8-Dihydropterin Pyrophosphokinase•Dihydropteroate Synthase Bifunctional Enzyme from Francisella tularensis (Pathway Figure Optical Character Recognition, )
Genes: DHPS, TF, TH

## PMC2891859__F1
General overview of BDNF and GDNF signaling mechanisms (Pathway Figure Optical Character Recognition, )
Genes: BCL2, BDNF, FYN, GDNF, GFRA1, RET

## PMC3133824__F2
Mechanisms for import and export of proteins to and from the nucleus (Pathway Figure Optical Character Recognition, )
Genes: NES, NTS, RAN

## PMC2785474__F4
TLR4 and chemokine receptor cross-talk (Pathway Figure Optical Character Recognition, )
Genes: CXCR2, GRK2, GRK5, TLR4

## PMC2258669__F1
Genomic and functional context of glycerate kinase enzymes in bacteria (Pathway Figure Optical Character Recognition, )
Genes: STUM, HP, HPR

## PMC2585593__F1
Diagrammatic representation of pathways associated with aroma production and links to associated metabolic activities (Pathway Figure Optical Character Recognition, )
Genes: ACD, ADA, ATF1, ATF2

## PMC2874622__F2
The Role Of Mitochondria In The Mammalian Antiviral Defense System (Pathway Figure Optical Character Recognition, )
Genes: MAVS, MFN2, NLRX1, UQCRC2

## PMC2684502__F2
CLR-based networks of genes whose expression changed significantly due to aminoglycoside (gentamicin or kanamycin) treatment (Pathway Figure Optical Character Recognition, )
Genes: SDHA, SDHB, SDHD, YBEY

